spinal cord dorsal/ventral patterning
Sus scrofa, Gene Ontology annotations

The process that regulates the coordinated growth and differentiation that establishes the non-random dorsal-ventral spatial arrangement of the spinal cord.

Identifier: GO:0021513
Synonyms: spinal cord dorsal-ventral patterning; spinal cord dorsoventral patterning
Parent terms: is a dorsal/ventral pattern formation; part of spinal cord patterning
Child terms with annotated genes: ventral spinal cord interneuron fate commitment (2)
Aspect: biological process
Evidence codes: IEA electronic annotation

Genes annotated directly (2):
- CHRD (chordin): involved in, IEA
- SMO (smoothened, frizzled class receptor): involved in, IEA

Further genes annotated to more specific terms (2):
ASCL1, DLL4
